TBX1 (T-box transcription factor 1)
Homo sapiens, ChEA3 tissue library, lymphatic

Content: genes co-expressed with the factor in samples of this tissue

Co-expressed genes (300):
FBXL7, NRARP, NYAP1, EHD2, SLC30A3, CACNG6, RHOJ, DNAJB4, TSPAN18, CDH5, RP11-101E5.7, CTD-2135J3.4, RP11-174O3.1, TULP3, APP, PLBD2, PCDHGB7, PRRG1, EFEMP1, RP11-322E11.6, CLDN11, ADGRL4, FABP5P7, BCAR1, HMGA1P1,
AC009065.1, MANSC1, GS1-184P14.2, ERG, JCAD, PODXL, RPL13AP5, HOXB8, CYB5R3, WWTR1, FTH1P15, HHIP, SORBS2, NID1, LAMP3, BMP4, RP11-212D19.4, RP13-444K19.1, RPSAP73, ECSCR, MFAP2, C8orf48, TMEM88, RPL6P27, TBX18,
SNRPEP4, HOXD1, HOXD10, NOVA2, RPL37P6, NHSL1, SUMO1P4, RP11-395L14.13, CDH13, MYZAP, RP11-403B2.10, PSMD12P1, MYCT1, CAV2, ATP6V1G3, TCF15, DDAH1, RPS26P6, CDK2AP1, HSP90AB2P, TCF7L1, ITGA6, PCDHGA11, CLEC14A, HOXD9,
VN1R110P, IGF2BP2, COX6A1P2, NRG3, PRSS23, CPNE2, NXN, RP11-548K12.10, COX20P1, ABI3BP, CD9, PRCP, SCNN1B, SGIP1, TM4SF1, VKORC1L1, RP11-3J10.7, MSANTD3, ARAP3, GPRC5B, GNG12, FABP5P10, ANXA5, CIMAP1D, SOX18,
HSPE1P3, AC104843.3, CALU, TUBB2BP1, RP3-399J4.2, RHOT1P3, CHCHD4P4, AWAT2, FLRT2, RP11-805F19.4, FOXC2, MRPL50P2, EDN1, CRIM1, PDGFB, BCAR1P2, RPL36AP55, HERC2P7, ABBA01000934.1, CAV1, NACAD, CCNYL1, NRP2, AC108463.2, RP11-564C24.1,
EPAS1, STATH, TJP1, CKS1BP3, RP11-889L3.4, LL0XNC01-221F2.2, NGF, NAP1L1P1, EIF3FP1, RP1-317E23.6, AC009336.19, ROBO4, HOXD11, RP11-1012A1.7, COLEC12, PCNPP3, DIPK2B, PEAR1, APLP2, ARHGAP42P3, RP11-760D2.7, ASAP2, MARCKS, RP11-386G11.11, LIMS1,
DMTN, MFRP, RAI14, VAMP3, PXDN, ANGPT2, TUBB6, RP11-137J7.3, HMGB1P18, S100A16, A4GALT, SEPTIN10, ANXA2, BMX, HOXA2, RP11-466H18.1, LOX, SHISA4, GSTT2, WFS1, TMEM233, GNAI2, CD34, DAB2, SIRPA,
PURG, LRCH2, GPR4, TEAD2, MCFD2, CEACAM1, RPL36AP15, NDRG4, OTOF, PDIA5, MTUS1, TPM4, SLC6A4, UBE2SP1, RBMS2, PDPN, KLHL4, ARSJ, TGFBR2, RECK, CTDSPL, SNRPFP1, SCN5A, POLR3G, PPP1R13L,
GABBR2, RPS24P13, EXOC6, RAB5C, RWDD4P2, PTMS, ANO10, AFAP1, CD99, RP11-748H22.1, IQCJ-SCHIP1, SH3D19, ASAP1, KCTD12, HTR1B, ANP32AP1, TIPE3, MAP7D3, STK32B, PCDHGA9, PROCR, PROX1, BMP6, ENKUR, ZC3H7B,
NUDT4, FAM171A1, NHSL2, TGFB2, ARHGEF15, KIF1C, CLDN24, WBP1LP2, REXO2, P4HA3, ELAPOR2, PRXL2A, KIF3C, FBLIM1, ZNF521, GIPC3, DBNDD1, OR7E39P, RPS6KA2, NR2F1, EFNB2, TMX2P1, SPNS2, HCRTR1, RP11-599J14.2,
NR2F2, BACE2, KIF17, PLXNA2, RAC1, HSP90B3P, PECAM1, PSMD4P1, ARMC10P1, SH3GL1, ALDH1A1, THSD4, GNG11, HES2, PALM2AKAP2, GLCE, PTPN14, PALMD, RP11-386I14.2, TM4SF18, SPATA12, PCDHGA2, PLSCR4, MYLK2, TMEM255B,
DOCK6, MSANTD3-TMEFF1, TMEM109, RASSF8, SHB, RP11-681N23.1, TSLIG3A, FDX1P1, PTPRE, HOXA4, LRRC71, DAG1, CGNL1, CFAP58, SLC4A11, TFPI, ST6GALNAC3, RP11-216L13.17, ARHGAP21, C1orf115, MCU, NANOS3, FABP5, RP11-598P20.5, AC005251.3
